# epithelial cell morphogenesis involved in gastrulation (GO:0003381)

Organism: Danio rerio
Source: FishEnrichr library GO Biological Process GeneRIF Predicted zscore
Set type: genes predicted for the term from their co-expression with genes already linked to it

Genes (86):
- myh10 (myosin, heavy chain 10, non-muscle)
- gpx4a (glutathione peroxidase 4a)
- boc (BOC cell adhesion associated, oncogene regulated)
- zeb1b (zinc finger E-box binding homeobox 1b)
- col4a6 (collagen, type IV, alpha 6)
- ppp2r3a (protein phosphatase 2, regulatory subunit B'', alpha)
- fabp2 (fatty acid binding protein 2, intestinal)
- smyd1b (SET and MYND domain containing 1b)
- smyhc1 (slow myosin heavy chain 1)
- vdac2 (voltage-dependent anion channel 2)
- cxadr (CXADR cell adhesion molecule)
- mdka (midkine a)
- rock2a (rho-associated, coiled-coil containing protein kinase 2a)
- akt2 (AKT serine/threonine kinase 2)
- dag1 (dystroglycan 1)
- amotl2a (angiomotin like 2a)
- creb3l2 (cAMP responsive element binding protein 3 like 2)
- met (MET proto-oncogene, receptor tyrosine kinase)
- fn1b (fibronectin 1b)
- pard6gb (par-6 family cell polarity regulator gamma b)
- inppl1a (inositol polyphosphate phosphatase like 1a)
- cdh2 (cadherin 2, type 1, N-cadherin (neuronal))
- vclb (vinculin b)
- mmp15b (matrix metallopeptidase 15b)
- ctnna1 (catenin alpha 1)
- hoxd4a (homeobox D4a)
- itgb1a (integrin subunit beta 1a)
- fabp1b.1 (fatty acid binding protein 1b, tandem duplicate 1)
- hsp90aa1.1 (heat shock protein 90 alpha family class A member 1, tandem duplicate 1)
- erbb2 (erb-b2 receptor tyrosine kinase 2)
- slc16a7 (solute carrier family 16 member 7)
- slco1d1 (solute carrier organic anion transporter family, member 1D1)
- il6st (interleukin 6 cytokine family signal transduce)
- hmcn2 (hemicentin 2)
- col18a1a (collagen type XVIII alpha 1 chain a)
- fermt2 (FERM domain containing kindlin 2)
- cad (carbamoyl-phosphate synthetase 2, aspartate transcarbamylase, and dihydroorotase)
- jam3b (junctional adhesion molecule 3b)
- mef2ca (myocyte enhancer factor 2ca)
- f10 (coagulation factor X)
- csad (cysteine sulfinic acid decarboxylase)
- col4a5 (collagen type IV alpha 5 chain)
- greb1 (growth regulating estrogen receptor binding 1)
- fbn3 (fibrillin 3)
- hspg2 (heparan sulfate proteoglycan 2)
- myo1cb (myosin Ic, paralog b)
- cemip2 (cell migration inducing hyaluronidase 2)
- meox1 (mesenchyme homeobox 1)
- mthfd1b (methylenetetrahydrofolate dehydrogenase (NADP+ dependent) 1b)
- myo1b (myosin IB)
- igf2b (insulin like growth factor 2b)
- sulf1 (sulfatase 1)
- plxnb2a.1 (plexin b2a, tandem duplicate 1)
- unc45b (unc-45 myosin chaperone B)
- sec31a (SEC31 homolog A, COPII coat complex component)
- apoa4b.1 (apolipoprotein A4 b, tandem duplicate 1)
- tp53bp2a (tumor protein p53 binding protein, 2a)
- rbm24a (RNA binding motif protein 24a)
- tnnt2c (troponin T2c, cardiac)
- cdo1 (cysteine dioxygenase, type I)
- smad1 (SMAD family member 1)
- myo18ab (myosin XVIIIA b)
- cyp3a65 (cytochrome P450, family 3, subfamily A, polypeptide 65)
- epha4a (eph receptor A4a)
- fzd2 (frizzled class receptor 2)
- yap1 (Yes1 associated transcriptional regulator)
- plod1a (procollagen-lysine, 2-oxoglutarate 5-dioxygenase 1a)
- sdc2 (syndecan 2)
- col12a1a (collagen, type XII, alpha 1a)
- lamb1a (laminin subunit beta 1a)
- cav3 (caveolin 3)
- ephb4b (eph receptor B4b)
- igfbp2a (insulin like growth factor binding protein 2a)
- frem3 (Fras1 related extracellular matrix 3)
- cav1 (caveolin 1)
- frem1b (Fras1 related extracellular matrix 1b)
- crabp2a (cellular retinoic acid binding protein 2, a)
- dtnba (dystrobrevin, beta a)
- apoba (apolipoprotein Ba)
- gli2a (GLI family zinc finger 2a)
- zbtb16a (zinc finger and BTB domain containing 16a)
- wls (Wnt ligand secretion mediator)
- net1 (neuroepithelial cell transforming 1)
- igf2bp1 (insulin like growth factor 2 mRNA binding protein 1)
- dio1 (iodothyronine deiodinase 1)
- rbp4 (retinol binding protein 4, plasma)
